Organism: Drosophila melanogaster
Source: Alliance of Genome Resources curated wild-type expression (part 1 of 5)

Genes expressed here (1605):
- l(2)gl: (embryonic stage, protein expression) PMID:12222562
- HDAC1: (embryonic stage 13, RNA in situ); (embryonic stage 16, RNA in situ); 2 more
- Acn: (embryonic stage 13, RNA in situ); (embryonic stage 16, RNA in situ); 2 more
- CG15012 (uncharacterized protein): (embryonic stage 15, RNA in situ); (embryonic stage 13, RNA in situ); 2 more
- hig: (embryonic stage 13, RNA in situ); (embryonic stage 14, RNA in situ); 2 more
- bdg: (wandering third instar larval stage, in situ reporter)
- Abi: (third instar larval stage, immunohistochemistry) PMID:19675132
- Dok: (embryonic stage 15, immunohistochemistry) PMID:16339186; (embryonic stage 16, RNA in situ) PMID:16339186; 4 more
- RfC4: (embryonic stage 16, RNA in situ); (embryonic stage 15, RNA in situ); 2 more
- pim: (embryonic stage 14, RNA in situ); (embryonic stage 16, RNA in situ); 2 more
- ReepA: (embryonic stage 14, RNA in situ); (embryonic stage 16, RNA in situ); 2 more
- Moe: (embryonic stage 16, RNA in situ); (embryonic stage 13, RNA in situ); 2 more
- ine (inebriated): (embryonic stage 16, RNA in situ); (embryonic stage 14, RNA in situ); 2 more
- gukh: (embryonic stage 15, RNA in situ); (embryonic stage 16, RNA in situ); 2 more
- SerT (Serotonin transporter): (embryonic stage 16, protein expression) PMID:14973268; (embryonic stage 13, RNA in situ); 5 more
- nab: (wandering third instar larval stage, in situ reporter) PMID:22174086
- CG30116 (uncharacterized protein): (embryonic stage 13, RNA in situ); (embryonic stage 16, RNA in situ); 2 more
- CG30122: (embryonic stage 13, RNA in situ); (embryonic stage 16, RNA in situ); 2 more
- CG10286: (wandering third instar larval stage, in situ reporter)
- Cp190: (embryonic stage 13, RNA in situ); (embryonic stage 16, RNA in situ); 2 more
- cyp33: (embryonic stage 15, RNA in situ); (embryonic stage 16, RNA in situ); 2 more
- Frq1: (embryonic stage 14, RNA in situ); (embryonic stage 16, RNA in situ); 3 more
- Rab23: (third instar larval stage, in situ reporter) PMID:22000105
- sick: (embryonic stage 15, RNA in situ); (embryonic stage 14, RNA in situ); 2 more
- Prp40: (embryonic stage 13, RNA in situ); (embryonic stage 16, RNA in situ); 2 more
- CASK: (embryonic stage 14, RNA in situ); (embryonic stage 13, RNA in situ); 2 more
- Flo1: (embryonic stage 16, RNA in situ); (embryonic stage 16, RNA in situ) PMID:9573373; 10 more
- GstS1: (wandering third instar larval stage, in situ reporter)
- nonA: (late third instar larval stage, immunohistochemistry) PMID:1740687
- Hacd2: (embryonic stage 13, RNA in situ); (embryonic stage 16, RNA in situ); 2 more
- CG42724: (embryonic stage 14, RNA in situ); (embryonic stage 15, RNA in situ); 2 more
- dmrt11E: (embryonic stage 13, RNA in situ); (embryonic stage 16, RNA in situ); 2 more
- Nhe2 (Na[+]/H[+] hydrogen exchanger 2): (embryonic stage 16, RNA in situ); (embryonic stage 13, RNA in situ); 2 more
- CG15651: (embryonic stage 16, RNA in situ); (embryonic stage 14, RNA in situ); 2 more
- caly: (embryonic stage 13, RNA in situ); (embryonic stage 16, RNA in situ); 2 more
- CG12605: (embryonic stage 14, RNA in situ); (embryonic stage 15, RNA in situ); 2 more
- Vha16-1 (Vacuolar H[+] ATPase 16kD subunit 1): (embryonic stage, immunohistochemistry) PMID:11206329
- CG32572: (embryonic stage 17, RNA in situ) PMID:19519879
- CG14883: (embryonic stage 14, RNA in situ); (embryonic stage 15, RNA in situ); 2 more
- NC2beta: (embryonic stage 16, RNA in situ); (embryonic stage 14, RNA in situ); 2 more
- onecut: (embryonic stage 15, RNA in situ); (embryonic stage 13, RNA in situ); 2 more
- Trim9: (embryonic stage 14, RNA in situ); (embryonic stage 13, RNA in situ); 2 more
- MED17: (embryonic stage 15, RNA in situ); (embryonic stage 16, RNA in situ); 2 more
- nrv3: (embryonic stage 13, RNA in situ); (embryonic stage 15, RNA in situ); 2 more
- CG16953: (embryonic stage 14, RNA in situ); (embryonic stage 16, RNA in situ); 2 more
- CG9346: (embryonic stage 16, RNA in situ); (embryonic stage 13, RNA in situ); 2 more
- Scr: (embryonic stage 14, immunohistochemistry) PMID:2892760; (embryonic stage 13, immunohistochemistry) PMID:2892760; 11 more
- uzip: (embryonic stage 16, RNA in situ) PMID:21117153; (embryonic stage 16, RNA in situ); 14 more
- Apc2: (embryonic stage, immunohistochemistry) PMID:10473121
- RanGAP: (embryonic stage 15, RNA in situ); (embryonic stage 13, RNA in situ); 2 more
- shi: (embryonic stage 16, RNA in situ) PMID:1478960; (embryonic stage 14, RNA in situ) PMID:1478960; 6 more
- nub: (embryonic stage 14, RNA in situ); (embryonic stage 15, RNA in situ); 2 more
- ssp6: (embryonic stage 15, RNA in situ); (embryonic stage 14, RNA in situ); 2 more
- dpr20: (embryonic stage 16, RNA in situ); (embryonic stage 15, RNA in situ); 2 more
- Sec13: (embryonic stage 13, RNA in situ); (embryonic stage 16, RNA in situ); 2 more
- Pen: (embryonic stage 15, northern) PMID:7790349; (embryonic stage 14, northern) PMID:7790349; 4 more
- CG5498: (embryonic stage 14, RNA in situ); (embryonic stage 16, RNA in situ); 2 more
- woc: (third instar larval stage, RNA in situ) PMID:10993670; (embryonic stage 13, RNA in situ); 3 more
- AstA: (embryonic stage 16, RNA in situ); (embryonic stage 13, RNA in situ); 2 more
- Tao: (embryonic stage 15, RNA in situ); (embryonic stage 16, RNA in situ); 2 more
- SKIP: (embryonic stage 15, RNA in situ); (embryonic stage 16, RNA in situ); 3 more
- otp: (embryonic stage 14, RNA in situ); (embryonic stage 16, RNA in situ); 2 more
- CG8209: (embryonic stage 14, RNA in situ); (embryonic stage 13, RNA in situ); 2 more
- Cph (Chronophage): (embryonic stage 16, RNA in situ); (embryonic stage 14, RNA in situ); 2 more
- sip2: (embryonic stage 13, RNA in situ); (embryonic stage 16, RNA in situ); 2 more
- lola: (embryonic stage 16, RNA in situ); (embryonic stage 14, RNA in situ); 3 more
- Gyc88E: (embryonic stage 17, RNA in situ) PMID:15159437; (embryonic stage 15, RNA in situ) PMID:15159437; 2 more
- RabX6: (third instar larval stage, in situ reporter) PMID:22844416
- esn: (embryonic stage 16, RNA in situ); (embryonic stage 15, RNA in situ); 3 more
- CG32204 (uncharacterized protein): (embryonic stage 13, RNA in situ); (embryonic stage 14, RNA in situ); 2 more
- alpha-Man-IIa: (embryonic stage 14, RNA in situ); (embryonic stage 16, RNA in situ); 2 more
- TrpA1: (third instar larval stage, in situ reporter) PMID:27705783
- DIP-gamma: (third instar larval stage, in situ reporter) PMID:26687361; (embryonic stage 15, RNA in situ); 3 more
- dpr12: (embryonic stage 16, RNA in situ); (embryonic stage 13, RNA in situ); 2 more
- CG12391: (embryonic stage 13, RNA in situ); (embryonic stage 15, RNA in situ); 2 more
- vir-1: (embryonic stage 16, RNA in situ); (embryonic stage 14, RNA in situ); 2 more
- Vps24: (embryonic stage 14, RNA in situ); (embryonic stage 15, RNA in situ); 2 more
- snf (sans fille): (embryonic stage 13, RNA in situ); (embryonic stage 16, RNA in situ); 2 more
- GABA-B-R3: (embryonic stage 16, RNA in situ) PMID:11168554; (embryonic stage 17, RNA in situ) PMID:11168554
- sna: (embryonic stage 15, RNA in situ); (embryonic stage 14, RNA in situ); 2 more
- Mkk4: (embryonic stage 16, RNA in situ); (embryonic stage 15, RNA in situ); 3 more
- Gmd: (embryonic stage 13, RNA in situ); (embryonic stage 14, RNA in situ); 2 more
- Dlip3: (embryonic stage 15, RNA in situ); (embryonic stage 14, RNA in situ); 2 more
- CG18417 (uncharacterized protein): (embryonic stage 15, RNA in situ); (embryonic stage 13, RNA in situ); 2 more
- CG15812: (embryonic stage 13, RNA in situ); (embryonic stage 14, RNA in situ); 2 more
- NLaz: (embryonic stage 13, RNA in situ); (embryonic stage 15, RNA in situ); 3 more
- CG31365: (embryonic stage 15, RNA in situ); (embryonic stage 13, RNA in situ); 2 more
- AGO1: (wandering third instar larval stage, in situ reporter)
- ND-51: (embryonic stage 14, RNA in situ); (embryonic stage 13, RNA in situ); 2 more
- CG11906: (embryonic stage 13, RNA in situ); (embryonic stage 16, RNA in situ); 2 more
- CG3847: (embryonic stage 15, RNA in situ); (embryonic stage 16, RNA in situ); 2 more
- Pak: (embryonic stage 16, RNA in situ); (embryonic stage 15, RNA in situ); 2 more
- rux: (embryonic stage 16, RNA in situ); (embryonic stage 14, RNA in situ); 2 more
- caup: (larval stage, RNA in situ) PMID:8620542
- Map205: (embryonic stage 15, RNA in situ); (embryonic stage 13, RNA in situ); 2 more
- nwk: (embryonic stage 14, RNA in situ); (embryonic stage 15, RNA in situ); 3 more
- CG8944: (embryonic stage 14, RNA in situ); (embryonic stage 16, RNA in situ); 2 more
- Frmd5: (third instar larval stage, in situ reporter) PMID:36206744
- maf-S: (embryonic stage 14, RNA in situ); (embryonic stage 15, RNA in situ); 2 more
- chinmo: (embryonic stage 16, RNA in situ); (embryonic stage 15, RNA in situ); 2 more
- Mrp4: (wandering third instar larval stage, in situ reporter)
- svp: (embryonic stage 15, RNA in situ); (embryonic stage 14, RNA in situ); 2 more
- CG30403: (embryonic stage 14, RNA in situ); (embryonic stage 13, RNA in situ); 2 more
- Syt1: (embryonic stage 16, RNA in situ) PMID:8269841; (embryonic stage 16, RNA in situ); 4 more
- Tbh: (larval stage, in situ reporter) PMID:21857163
- CG6126: (embryonic stage 13, RNA in situ); (embryonic stage 15, RNA in situ); 2 more
- Burs: (pharate adult stage P12, immunohistochemistry) PMID:22593051; (pharate adult stage P15(ii), RNA in situ) PMID:22593051; 31 more
- Rab9: (third instar larval stage, in situ reporter) PMID:22000105
- CG1677: (embryonic stage 15, RNA in situ); (embryonic stage 14, RNA in situ); 2 more
- her: (embryonic stage 15, RNA in situ); (embryonic stage 14, RNA in situ); 2 more
- mnd: (embryonic stage 15, RNA in situ); (embryonic stage 14, RNA in situ); 2 more
- rumpel: (embryonic stage 14, RNA in situ); (embryonic stage 13, RNA in situ); 2 more
- brat (brain tumor): (wandering third instar larval stage, immunohistochemistry) PMID:23884941; (embryonic stage 14, RNA in situ); 3 more
- galla-1: (wandering third instar larval stage, in situ reporter)
- Nrt: (larval stage, immunohistochemistry) PMID:15459108; (embryonic stage 16, RNA in situ); 4 more
- side-VII: (embryonic stage 14, RNA in situ); (embryonic stage 13, RNA in situ); 2 more
- 18w: (embryonic stage 11, in situ reporter) PMID:28305845; (embryonic stage 12, in situ reporter) PMID:28305845; 8 more
- VGlut: (first instar larval stage, in situ reporter) PMID:31641138; (first instar larval stage, immunohistochemistry) PMID:20980602; 4 more
- rad50: (embryonic stage 13, RNA in situ); (embryonic stage 14, RNA in situ); 2 more
- Chrac-16: (embryonic stage 13, RNA in situ); (embryonic stage 15, RNA in situ); 2 more
- CG8726: (embryonic stage 13, RNA in situ); (embryonic stage 15, RNA in situ); 2 more
- ktub: (embryonic stage 13, RNA in situ); (embryonic stage 15, RNA in situ); 2 more
- wb: (embryonic stage 16, immunohistochemistry) PMID:10189378; (embryonic stage 15, immunohistochemistry) PMID:10189378; 1 more
- CG14937: (embryonic stage 14, RNA in situ); (embryonic stage 15, RNA in situ); 2 more
- Art4: (embryonic stage 16, RNA in situ); (embryonic stage 15, RNA in situ); 2 more
- Bap55: (embryonic stage 16, RNA in situ); (embryonic stage 14, RNA in situ); 2 more
- Rpt2: (embryonic stage 11, RNA in situ) PMID:16410550; (third instar larval stage, RNA in situ) PMID:16410550; 4 more
- Ts: (embryonic stage 16, RNA in situ); (embryonic stage 14, RNA in situ); 2 more
- glob1: (embryonic stage 7, RNA in situ) PMID:26426154; (early extended germ band stage, immunohistochemistry) PMID:26426154; 12 more
- Wdr82: (embryonic stage 13, RNA in situ); (embryonic stage 15, RNA in situ); 2 more
- bbg: (wandering third instar larval stage, in situ reporter)
- Adhr: (embryonic stage 14, RNA in situ); (embryonic stage 16, RNA in situ); 2 more
- Phm: (wandering third instar larval stage, in situ reporter) PMID:19757495; (third instar larval stage, immunohistochemistry) PMID:16870731; 2 more
- ClC-a: (embryonic stage 14, RNA in situ); (embryonic stage 16, RNA in situ); 2 more
- wwk: (embryonic stage 16, RNA in situ); (embryonic stage 13, RNA in situ); 2 more
- CG7565: (embryonic stage 14, RNA in situ); (embryonic stage 15, RNA in situ); 2 more
- Ref1: (embryonic stage 13, RNA in situ); (embryonic stage 14, RNA in situ); 2 more
- tkv: (third instar larval stage, in situ reporter) PMID:27232889
- CG15258: (embryonic stage 16, RNA in situ); (embryonic stage 13, RNA in situ); 2 more
- snRNP-U1-C (small ribonucleoprotein particle U1 subunit C): (embryonic stage 15, RNA in situ); (embryonic stage 16, RNA in situ); 2 more
- Cen: (embryonic stage 14, RNA in situ); (embryonic stage 13, RNA in situ); 2 more
- Tsp42Ef: (third instar larval stage, in situ reporter)
- rdx: (embryonic stage 16, RNA in situ); (embryonic stage 14, RNA in situ); 2 more
- slim: (embryonic stage 14, RNA in situ); (embryonic stage 16, RNA in situ); 2 more
- CG4080: (embryonic stage 16, RNA in situ); (embryonic stage 15, RNA in situ); 2 more
- Sema2b: (embryonic stage 16, RNA in situ) PMID:23606306; (embryonic stage 13, RNA in situ) PMID:23606306; 2 more
- Unc-115a: (embryonic stage 12, RNA in situ) PMID:17505850
- hbn (homeobrain): (embryonic stage 16, RNA in situ) PMID:10940637; (embryonic stage 14, RNA in situ) PMID:10940637; 2 more
- fz4: (embryonic stage 13, RNA in situ) PMID:11335117; (embryonic stage 14, RNA in situ) PMID:11335117
- Alk: (third instar larval stage, immunohistochemistry) PMID:21949657; (third instar larval stage, in situ reporter) PMID:21949657
- ap: (embryonic stage 14, RNA in situ); (embryonic stage, RNA in situ) PMID:7600992; 9 more
- Obp44a: (embryonic stage 15, RNA in situ); (embryonic stage 13, RNA in situ); 2 more
- scaf6: (embryonic stage 15, RNA in situ); (embryonic stage 16, RNA in situ); 2 more
- CG15715: (embryonic stage 16, RNA in situ); (embryonic stage 13, RNA in situ); 2 more
- sqh: (embryonic stage 14, immunohistochemistry) PMID:20920606
- CG7991: (wandering third instar larval stage, in situ reporter)
- NaPi-III: (embryonic stage 15, RNA in situ); (embryonic stage 14, RNA in situ); 2 more
- Ptx1: (embryonic stage 15, RNA in situ); (embryonic stage 13, RNA in situ); 2 more
- cas: (embryonic stage 15, RNA in situ); (embryonic stage 16, RNA in situ); 2 more
- loqs (loquacious): (embryonic stage 15, RNA in situ); (embryonic stage 14, RNA in situ); 2 more
- Dll: (embryonic stage 13, RNA in situ); (embryonic stage 15, RNA in situ); 11 more
- crp: (embryonic stage 14, RNA in situ); (embryonic stage 16, RNA in situ); 2 more
- Mob2: (wandering third instar larval stage, in situ reporter)
- Mes2: (embryonic stage 16, RNA in situ); (embryonic stage 14, RNA in situ); 2 more
- CG11007: (embryonic stage 13, RNA in situ); (embryonic stage 14, RNA in situ); 2 more
- comm2: (embryonic stage 14, RNA in situ); (embryonic stage 15, RNA in situ); 2 more
- Fer1: (embryonic stage 14, RNA in situ); (embryonic stage 15, RNA in situ); 2 more
- Ppa: (embryonic stage 13, RNA in situ); (embryonic stage 15, RNA in situ); 2 more
- lin-28: (embryonic stage 11, immunohistochemistry) PMID:30415010; (embryonic stage 16, RNA in situ); 9 more
- CG10737 (uncharacterized protein): (embryonic stage 15, RNA in situ); (embryonic stage 16, RNA in situ); 2 more
- Gbeta13F: (embryonic stage 16, RNA in situ); (embryonic stage 15, RNA in situ); 2 more
- idc: (embryonic stage 14, RNA in situ); (embryonic stage 15, RNA in situ); 2 more
- DAT: (embryonic stage 14, RNA in situ); (embryonic stage 15, RNA in situ); 2 more
- HGTX: (embryonic stage 16, RNA in situ); (embryonic stage 14, RNA in situ) PMID:12128210; 10 more
- comm: (embryonic stage 14, RNA in situ) PMID:17049509; (embryonic stage 14, immunohistochemistry) PMID:17049509; 8 more
- Tre1: (embryonic stage 16, RNA in situ); (embryonic stage 13, RNA in situ); 2 more
- Rilpl (Rab interacting lysosomal protein like): (embryonic stage 14, RNA in situ); (embryonic stage 16, RNA in situ); 2 more
- nvy: (embryonic stage 16, RNA in situ); (embryonic stage 14, RNA in situ); 2 more
- Orc1: (embryonic stage 13, RNA in situ) PMID:10228158; (embryonic stage 13, immunohistochemistry) PMID:10228158
- CG13532: (embryonic stage 15, RNA in situ); (embryonic stage 14, RNA in situ); 2 more
- gcm: (embryonic stage 16, RNA in situ); (embryonic stage 11, in situ reporter) PMID:23276603; 7 more
- row: (embryonic stage 16, RNA in situ); (embryonic stage 14, RNA in situ); 2 more
- vtd (verthandi): (embryonic stage 12, northern) PMID:10854781; (embryonic stage 16, RNA in situ); 3 more
- CG4213: (embryonic stage 14, RNA in situ); (embryonic stage 13, RNA in situ); 2 more
- kek2: (embryonic stage, RNA in situ) PMID:28846707
- Shal: (embryonic stage 13, RNA in situ); (embryonic stage 16, RNA in situ); 2 more
- Pop2: (embryonic stage 15, RNA in situ); (embryonic stage 13, RNA in situ); 2 more
- CG11504: (embryonic stage 13, RNA in situ); (embryonic stage 14, RNA in situ); 2 more
- Eb1: (wandering third instar larval stage, in situ reporter) PMID:9584098
- Arl6IP1: (embryonic stage 16, RNA in situ); (embryonic stage 14, RNA in situ); 2 more
- fz: (wandering third instar larval stage, in situ reporter); (third instar larval stage, RNA in situ) PMID:7923941
- RanBPM: (third instar larval stage, immunohistochemistry) PMID:20498842
- CTCF: (embryonic stage 15, RNA in situ); (embryonic stage 16, RNA in situ); 2 more
- mirr: (dorsal closure stage, in situ reporter) PMID:28305845; (embryonic stage 14, RNA in situ); 14 more
- Nak: (wandering third instar larval stage, in situ reporter)
- acj6: (embryonic stage, transcript expression) PMID:1673230; (embryonic stage 14, immunohistochemistry) PMID:10804181; 2 more
- dbo (diablo): (embryonic stage 16, RNA in situ); (embryonic stage 14, RNA in situ); 2 more
- RpS12: (embryonic stage 15, RNA in situ); (embryonic stage 16, RNA in situ); 2 more
- dlg1: (embryonic stage 16, RNA in situ) PMID:18501681; (dorsal closure stage, RNA in situ) PMID:18501681; 10 more
- Crk: (embryonic stage 13, northern) PMID:10072777; (embryonic stage 14, northern) PMID:10072777; 3 more
- thoc7: (embryonic stage 15, RNA in situ); (embryonic stage 13, RNA in situ); 2 more
- KCNQ (KCNQ potassium channel): (third instar larval stage, in situ reporter) PMID:23209695
- Scgbeta: (embryonic stage 13, RNA in situ); (embryonic stage 14, RNA in situ); 2 more
- Gdi: (embryonic stage 15, RNA in situ); (embryonic stage 16, RNA in situ); 2 more
- mod(mdg4): (embryonic stage 16, RNA in situ); (embryonic stage 14, RNA in situ); 2 more
- Isha: (embryonic stage 16, RNA in situ) PMID:15834142; (embryonic stage 16, RNA in situ)
- CG11902: (embryonic stage 13, RNA in situ); (embryonic stage 16, RNA in situ); 2 more
- tau: (embryonic stage 16, immunohistochemistry) PMID:11578871; (embryonic stage 15, immunohistochemistry) PMID:11578871; 3 more
- CG12576 (uncharacterized protein): (embryonic stage 13, RNA in situ); (embryonic stage 14, RNA in situ); 2 more
- Hr51: (third instar larval stage, RNA in situ) PMID:19097190; (wandering third instar larval stage, in situ reporter); 2 more
- fru: (adult stage, in situ reporter) PMID:15211467; (adult stage, immunohistochemistry) PMID:15211467; 3 more
- CG14762: (embryonic stage 16, RNA in situ); (embryonic stage 14, RNA in situ); 2 more
- exex: (embryonic stage 15, immunohistochemistry) PMID:12417636; (embryonic stage 14, RNA in situ); 7 more
- SF2: (embryonic stage 13, RNA in situ); (wandering third instar larval stage, in situ reporter); 3 more
- naz: (embryonic stage 14, RNA in situ); (embryonic stage 13, RNA in situ); 3 more
- MED16: (embryonic stage 15, RNA in situ); (embryonic stage 13, RNA in situ); 2 more
- Dscam1: (embryonic stage 13, RNA in situ); (embryonic stage 15, RNA in situ); 2 more
- Srrm1: (embryonic stage 12, RNA in situ) PMID:24907259; (embryonic stage 11, RNA in situ) PMID:24907259
- Thor: (embryonic stage 14, RNA in situ); (wandering third instar larval stage, in situ reporter); 3 more
- tgo: (embryonic stage 15, RNA in situ); (embryonic stage 13, RNA in situ); 3 more
- CG14712: (embryonic stage 13, RNA in situ); (embryonic stage 16, RNA in situ); 2 more
- Lpt: (embryonic stage 14, RNA in situ); (embryonic stage 13, RNA in situ); 2 more
- sbb: (embryonic stage 13, RNA in situ); (embryonic stage 16, RNA in situ); 4 more
- dpr10: (third instar larval stage, in situ reporter) PMID:26687361
- slmo: (embryonic stage 17(iii), in situ reporter) PMID:14673704; (embryonic stage 16, RNA in situ) PMID:14673704; 7 more
- FoxK: (embryonic stage 13, RNA in situ); (embryonic stage 14, RNA in situ); 3 more
- Gad1: (embryonic stage 13, RNA in situ); (embryonic stage 14, RNA in situ); 3 more
- Gr28a: (third instar larval stage, in situ reporter) PMID:30086130
- mir-7: (embryonic stage 9, RNA in situ) PMID:16330759; (embryonic stage 12, RNA in situ) PMID:16330759; 4 more
- feo: (embryonic stage 16, RNA in situ); (embryonic stage 13, RNA in situ); 2 more
- Orc6: (embryonic stage 15, RNA in situ); (embryonic stage 14, RNA in situ); 2 more
- CG1640: (embryonic stage 14, RNA in situ); (embryonic stage 15, RNA in situ); 2 more
- trol: (embryonic stage 13, RNA in situ); (embryonic stage, immunohistochemistry) PMID:23028146; 4 more
- mira: (embryonic stage 16, immunohistochemistry) PMID:9267025; (embryonic stage 17, immunohistochemistry) PMID:9267025; 17 more
- CG3436 (uncharacterized protein): (embryonic stage 13, RNA in situ); (embryonic stage 14, RNA in situ); 2 more
- for: (wandering third instar larval stage, in situ reporter); (third instar larval stage, in situ reporter) PMID:30303018
- Sulf1: (embryonic stage 13, RNA in situ); (embryonic stage 15, RNA in situ); 2 more
- Pc: (embryonic stage 14, RNA in situ); (embryonic stage 15, RNA in situ); 2 more
- mars: (embryonic stage 14, RNA in situ); (third instar larval stage, RNA in situ) PMID:15261830; 3 more
- Usp5: (embryonic stage 14, RNA in situ); (embryonic stage 13, RNA in situ); 2 more
- Syx4: (embryonic stage 13, RNA in situ) PMID:19519879
- CG14868: (embryonic stage 13, RNA in situ); (embryonic stage 15, RNA in situ); 2 more
- Dus2: (embryonic stage 16, RNA in situ); (embryonic stage 15, RNA in situ); 2 more
- bumpel: (embryonic stage 14, RNA in situ); (embryonic stage 13, RNA in situ); 2 more
- Polr2B: (embryonic stage 13, RNA in situ); (embryonic stage 15, RNA in situ); 2 more
- cyc: (embryonic stage 13, RNA in situ); (embryonic stage 15, RNA in situ); 2 more
- Scamp: (larval stage, immunohistochemistry) PMID:19144841
- Gcn5: (embryonic stage 16, RNA in situ); (embryonic stage 13, RNA in situ); 2 more
- ems: (embryonic stage 14, immunohistochemistry) PMID:26976323
- Tsp42Ej: (embryonic stage 15, RNA in situ); (embryonic stage 16, RNA in situ); 2 more
- Cow: (embryonic stage 16, RNA in situ); (embryonic stage 13, RNA in situ); 2 more
- Syx1A: (embryonic stage 16, RNA in situ); (embryonic stage 13, RNA in situ); 2 more
- Rx: (embryonic stage 16, RNA in situ); (embryonic stage 14, RNA in situ); 2 more
- Piezo: (embryonic stage 16, RNA in situ); (embryonic stage 13, RNA in situ); 2 more
- Trax: (embryonic stage 13, RNA in situ); (embryonic stage 14, RNA in situ); 2 more
- flfl: (embryonic stage 15, RNA in situ); (embryonic stage 16, RNA in situ); 2 more
- Galphao: (embryonic stage 13, RNA in situ); (embryonic stage 16, RNA in situ); 3 more
- Dg (Dystroglycan): (embryonic stage 16, RNA in situ); (embryonic stage 14, RNA in situ) PMID:15161095; 9 more
- CG12239: (embryonic stage 16, RNA in situ); (embryonic stage 13, RNA in situ); 2 more
- CG42514: (embryonic stage 14, RNA in situ); (embryonic stage 15, RNA in situ); 2 more
- rngo: (embryonic stage 14, RNA in situ); (embryonic stage 16, RNA in situ); 2 more
- Su(var)2-HP2 (Su(var)2-HP2): (embryonic stage 16, RNA in situ); (embryonic stage 14, RNA in situ); 2 more
- Not1: (embryonic stage 14, RNA in situ); (embryonic stage 15, RNA in situ); 2 more
- Nrg: (embryonic stage 15, RNA in situ); (embryonic stage 14, RNA in situ); 3 more
- Cpsf100: (embryonic stage 14, RNA in situ); (embryonic stage 15, RNA in situ); 2 more
- Sps1: (third instar larval stage, RNA in situ) PMID:10444382
- wake: (embryonic stage 16, RNA in situ); (embryonic stage 14, RNA in situ); 2 more
- RhoGEF4: (embryonic stage 14, RNA in situ); (embryonic stage 15, RNA in situ); 2 more
- Ama: (embryonic stage 14, RNA in situ); (embryonic stage 13, RNA in situ); 2 more
- foxo: (third instar larval stage, immunohistochemistry) PMID:22312004; (embryonic stage 17, immunohistochemistry) PMID:22312004; 1 more
- GABA-B-R2: (embryonic stage 16, RNA in situ) PMID:11168554; (embryonic stage 14, RNA in situ) PMID:11168554; 2 more
- beat-IIIc: (embryonic stage 15, RNA in situ); (embryonic stage 13, RNA in situ); 2 more
- Plap: (embryonic stage 13, RNA in situ); (embryonic stage 16, RNA in situ); 2 more
- inc: (third instar larval stage, in situ reporter) PMID:23055946
- CG3078: (embryonic stage 13, RNA in situ); (embryonic stage 16, RNA in situ); 2 more
- Src64B: (embryonic stage 13, RNA in situ); (embryonic stage 16, RNA in situ); 2 more
- slp2: (embryonic stage 14, RNA in situ); (embryonic stage 15, transcript expression) PMID:1317319; 7 more
- CG7058: (embryonic stage 14, RNA in situ); (embryonic stage 15, RNA in situ); 2 more
- Hpf1: (embryonic stage 13, RNA in situ); (embryonic stage 16, RNA in situ); 2 more
- corn: (wandering third instar larval stage, in situ reporter)
- CG4502: (embryonic stage 16, RNA in situ); (embryonic stage 14, RNA in situ); 2 more
- CG8152 (uncharacterized protein): (embryonic stage 15, RNA in situ); (embryonic stage 13, RNA in situ); 2 more
- sff: (embryonic stage 17, RNA in situ) PMID:21205799; (embryonic stage 14, RNA in situ) PMID:21205799; 6 more
- chn: (embryonic stage 16, RNA in situ); (third instar larval stage, immunohistochemistry) PMID:21762412; 3 more
- Klc: (embryonic stage 16, RNA in situ); (embryonic stage 14, RNA in situ); 2 more
- pod1: (embryonic stage 15, RNA in situ); (embryonic stage 13, RNA in situ); 2 more
- Liprin-alpha: (embryonic stage, RNA in situ) PMID:11931739
- Taf10b: (embryonic stage 16, immunohistochemistry) PMID:10669741; (embryonic stage 17, immunohistochemistry) PMID:10669741
- CG4133: (embryonic stage 16, RNA in situ); (embryonic stage 15, RNA in situ); 2 more
- D1: (embryonic stage 14, RNA in situ); (embryonic stage 15, RNA in situ); 2 more
- Rtnl1: (third instar larval stage, in situ reporter) PMID:22543973
- CD98hc: (embryonic stage 14, RNA in situ); (embryonic stage 15, RNA in situ); 2 more
- CG13248: (embryonic stage 15, RNA in situ); (embryonic stage 14, RNA in situ); 2 more
- Hsp23: (embryonic stage 15, RNA in situ); (embryonic stage 14, RNA in situ); 2 more
- tral: (embryonic stage 13, RNA in situ); (embryonic stage 15, RNA in situ); 2 more
- Nup35: (embryonic stage 14, RNA in situ); (embryonic stage 16, RNA in situ); 2 more
- CG12708: (embryonic stage 16, RNA in situ); (embryonic stage 15, RNA in situ); 2 more
- CG10479: (embryonic stage 13, RNA in situ); (wandering third instar larval stage, in situ reporter); 3 more
- loaf: (embryonic stage 14, RNA in situ); (embryonic stage 13, RNA in situ); 2 more
- TkR86C: (wandering third instar larval stage, immunohistochemistry) PMID:19022310
- jigr1: (embryonic stage 14, RNA in situ); (embryonic stage 16, RNA in situ); 2 more
- gfzf: (embryonic stage 13, RNA in situ); (embryonic stage 16, RNA in situ); 2 more
- Prosalpha4: (embryonic stage 15, RNA in situ); (third instar larval stage, RNA in situ) PMID:16410550; 3 more
- mir-13b-1: (embryonic stage 13, RNA in situ) PMID:16330759
- otk: (embryonic stage 13, immunohistochemistry) PMID:1371458
- CG12592: (embryonic stage 15, RNA in situ); (embryonic stage 16, RNA in situ); 2 more
- TP53INP: (embryonic stage 14, RNA in situ); (embryonic stage 15, RNA in situ); 2 more
- CG9609: (embryonic stage 13, RNA in situ); (embryonic stage 15, RNA in situ); 2 more
- Bap170: (embryonic stage 16, RNA in situ); (embryonic stage 14, RNA in situ); 2 more
- Hel25E: (embryonic stage 15, RNA in situ); (embryonic stage 13, RNA in situ); 2 more
- pb: (embryonic stage, immunohistochemistry) PMID:1361474; (embryonic stage, protein expression) PMID:1361474
- tj (traffic jam): (larval stage, in situ reporter) PMID:31641138; (embryonic stage, in situ reporter) PMID:31641138
- futsch: (wandering third instar larval stage, RT-PCR) PMID:25429138; (wandering third instar larval stage, immunohistochemistry) PMID:25429138; 2 more
- REG (Proteasome regulator gamma): (embryonic stage 15, RNA in situ); (embryonic stage 14, RNA in situ); 2 more
- jef: (embryonic stage 16, RNA in situ); (embryonic stage 14, RNA in situ); 2 more
- mei-38: (embryonic stage 15, RNA in situ); (embryonic stage 14, RNA in situ); 2 more
- Snr1: (embryonic stage 15, RNA in situ); (embryonic stage 13, RNA in situ); 2 more
- sinu: (wandering third instar larval stage, in situ reporter) PMID:9584098
- mir-315: (embryonic stage 13, RNA in situ) PMID:16330759
- oaf: (embryonic stage 16, RNA in situ) PMID:7768442; (embryonic stage 14, RNA in situ); 5 more
- Shc: (embryonic stage 14, RNA in situ); (embryonic stage 13, RNA in situ); 2 more
- CG13920: (embryonic stage 15, RNA in situ); (embryonic stage 16, RNA in situ); 2 more

Structure: larval ventral nerve cord
Region of the larval central nervous system posterior to the gnathal neuromeres (Clark et al., 2018; Eschbach and Zlatic, 2020; Miroschnikow et al., 2020). It consists of three thoracic neuromeres, eight abdominal neuromeres and a terminal plexus (Clark et al., 2018).
Identifier: FBbt:00001102
Synonyms: larval ventral ganglion; vnc
Parent terms: is a ventral nerve cord; is a ganglion; is a ventral ectoderm derivative; part of larval central nervous system
Child terms with annotated genes: larval ventral nerve cord commissure (20); larval channel glial cell (25); larval A-subperineurial glial cell (14); medial dorsal subperineurial glial cell (12); dorsal lateral subperineurial glial cell (12); ventral lateral subperineurial glial cell (13); lateral ventral subperineurial glial cell (11); medial ventral subperineurial glial cell (11); medial lateral subperineurial glial cell (2); larval fpCC neuron (1); RP neuron (51); EG neuron (1); larval segmental nerve root (9); larval intersegmental nerve root (27); ventral nerve cord synaptic neuropil subdomain (4); larval VNC neuropil glial cell (96); larval abdominal neuromere (23); larval thoracic neuromere (12); period-positive median segmental interneuron (1); cell body rind of larval ventral nerve cord (23); embryonic/larval midline of ventral nerve cord (2)
